ZNF219 (zinc finger protein 219)
Homo sapiens, ChEA3 tissue library, osteoblast

Content: genes co-expressed with the factor in samples of this tissue

Co-expressed genes (300):
FUZ, TRIM69, CMBL, ABHD8, BAX, IFITM1, CD82, TCEA2, SYNGR1, SAMHD1, IRF3, FOXO4, TMEM205, ZFYVE19, BTN3A2, ABTB1, SDR39U1, DEAF1, WBP1, DDB2, UBE2L6, SLC15A3, IRF7, GSDMD, GYPC,
INO80B, RPL13, MED29, PLTP, IFIH1, NOP53, NR1H3, IL22RA1, IFITM3, OCEL1, CASP1, MED28, EIF4BP7, PIDD1, ETNK2, HEXD, PLCD3, APOL3, ST6GALNAC6, CPXM1, SNX1, GMPR2, FCGRT, ACBD4, RCCD1,
RTP4, QTRT1, BEX3, KCNIP3, DENND2A, FLOT1, SP110, ZNF385A, CLMN, KLC4, UQCRFS1P1, PHYHD1, GALT, NFKBIE, TMEM216, LY6E, FAXDC2, YPEL3, THOC6, SPR, FBXO27, SPSB3, KPTN, AUP1, TMUB2,
FLT3LG, PLSCR1, FBXO44, HLA-F, TYSND1, APOBEC3F, POLL, TEX264, ING4, NINJ1, GUCY2D, ZNF581, NECAB3, NME3, CIAO3, OAS1, GNB5, FDXR, GPX1, PCED1A, IFI35, WDR59, EXPH5, SELENOO, PSMB9,
IFI6, UCKL1, DHRS1, TM7SF2, EIF2D, MAP4K2, COQ8A, MAF1, HEXIM2, AKR1B1, HAUS7, RMND5B, PIGQ, H1-0, FCMR, PTOV1, VPS11, GPX1P1, ZNF76, MTUS2, DHX58, TUSC2, HDHD3, RELB, H1-10,
ELF3, ERGIC3, HTRA2, CYB5A, JADE2, SLC25A28, SLC68A1, RING1, ACOT8, DOC2A, NTPCR, POLR3E, YBX3, HSD11B1L, MPV17, APBB1, H2BC19P, OTP, EPS8L2, CTD-2576F9.1, ZNF444, LETMD1, AIP, BRD8, TMEM42,
MTX1, ISCU, TCF21, TRMT2A, COASY, CST3, RPS9, PSMB8, CCDC85B, FTH1, GDE1, OXA1L, TMEM53, ENKD1, ATG4B, STXBP2, SCRN2, METTL25B, GPX4, ZNF358, NFKB2, SYNGR2, NUDT5, FBXL15, SHF,
HSD17B1, APBA3, DNAJC4, ING5, CXCL1, CYBA, VPS28, SHFL, NAT14, TAF8, VAMP5, RPS15, STK16, ROM1, RPS16, MAP2K7, PHLDB3, NDUFV1, AGTRAP, UBXN11, B2M, POLR2L, CIMAP1B, RPL28, DNM1,
BOD1, RPL18A, IP6K2, CNNM1, PRKAB1, TMEM253, HLA-B, CUEDC2, INPP5D, ECH1, RPL7A, SHISA5, APOE, PYCARD, IL32, ACADS, TMEM219, PARP10, CITED4, MGARP, RPL36, SLC25A41, VRK3, OAZ2, EIF3G,
APOBEC3G, CLN3, INTS11, PML, SFRP1, IGBP1, RGL2, IFIT2, SH3GLB2, CHCHD10, H2BC12, MYLKP1, PGS1, PLAAT4, PTDSS2, AVPR1A, IFIT3, THAP3, TRABD2A, TCEAL1, BCO1, CLIC6, PDK2, PNKD, RPL8,
RPL13A, RPLP1, GATD1, RPS3, CHEK2, CDK10, GALK1, BBC3, FAM131A, SAT2, WDR83, HCFC1R1, CSF3, RFX5, CPT1C, NATD1, UBXN1, TBC1D17, XAB2, TLE5, GPR108, H2AJ, GRAPL, BTN3A3, TNIP1,
ZNF580, FN3K, CYFIP2, TMEM35B, PLEKHB1, RPS28, ABHD14A, FGF20, RSAD2, RGMA, USF1, FAAP20, CCDC24, DRG2, SLC38A9, DDRGK1, RPL23AP42, SLC25A34, PEX5, DHPS, CNPY3, AOX1, MPST, SDF2, MTCH1
